hereditary sensory and autonomic neuropathy type 1A
Xenopus tropicalis, Alliance of Genome Resources disease annotations

A hereditary sensory and autonomic neuropathy type 1 characterized by onset of sensorimotor axonal neuropathy in the first or second decades of life that has material basis in heterozygous mutation in the SPTLC1 gene on chromosome 9q22.

Identifier: DOID:0070152
Synonyms: hereditary sensory and autonomic neuropathy, type IA; hereditary sensory and autonomic neuropathy type IA, severe; hereditary sensory and autonomic neuropathy type I, severe; hereditary sensory neuropathy type 1A; hereditary sensory neuropathy type IA; hereditary sensory radicular neuropathy, autosomal dominant, type 1A
Parent terms: is a hereditary sensory and autonomic neuropathy type 1
Evidence codes: IEA electronic annotation

Associated genes (1):
- sptlc1 (serine palmitoyltransferase, long chain base subunit 1): implicated via orthology, IEA based on LCB1 (Sce), SPTLC1 (Hsa), Spt-I (Dme)
